# transcription initiation at RNA polymerase II promoter (GO:0006367)

Organism: Mus musculus
Source: miEAA, GO Annotations indirect mature

microRNAs (39):
mmu-miR-292a-5p, mmu-miR-466l-5p, mmu-miR-298-5p, mmu-miR-3085-3p, mmu-miR-466e-5p, mmu-miR-466k, mmu-miR-759, mmu-miR-139-5p, mmu-miR-3082-5p, mmu-miR-3102-3p, mmu-miR-466a-5p, mmu-miR-7b-5p, mmu-miR-495-3p, mmu-miR-466m-3p, mmu-miR-466p-5p, mmu-miR-691, mmu-miR-709, mmu-miR-669f-3p, mmu-miR-290a-5p, mmu-miR-466f-3p, mmu-miR-10a-5p, mmu-miR-155-5p, mmu-miR-466o-3p, mmu-miR-339-5p, mmu-miR-5135,
mmu-miR-1187, mmu-miR-1192, mmu-miR-5113, mmu-miR-338-3p, mmu-miR-466i-5p, mmu-miR-539-3p, mmu-miR-3064-5p, mmu-miR-212-5p, mmu-miR-3093-5p, mmu-miR-466d-5p, mmu-miR-10b-5p, mmu-miR-223-3p, mmu-miR-706, mmu-miR-381-3p
